Platelet, NA
Homo sapiens, singleCellBase

Papers: ILoReg:a tool for high-resolution cell population identification from single-cell RNA-seq data
Tissue: NA

Markers, PMID 33151294 (1):
CST3
